# RCOR1 (REST corepressor 1) (part 4 of 4)

Organism: Homo sapiens
Source: TFLink, small- and large-scale evidence

Targets, continued:
PAK5, MYLK4, FNTB, SHB, ABCB10, GLTPD2, PFDN4, DPYSL5, AP5Z1, GPR107, BTBD1, DHX16, PHKB, TIMM8A, C1QL4, PHLDB1, RCAN3, STOM, MPI, MTPN, ZNF362, SDR39U1, ACAA1, MTMR12, FAT1,
ZNF233, SMKR1, SLC48A1, CCL20, PODXL, CFAP46, NPIPB2, TEFM, BCL2A1, NOG, MED26, DEPDC1B, TTK, SF3B6, MELK, MIOS, ZNF683, ATP6V1G3, UCK2, PCGF1, STK11IP, SLC50A1, SLC27A3, SSBP3, CAT,
IQCE, EEF1G, EXOSC8, TMED1, DEAF1, MRI1, TATDN3, BDH1, GJA3, GANAB, SARS2, PMEL, MYDGF, AP3B1, COX6B2, VSIG8, HACD1, BRD1, DDX49, CDC42EP2, DNAJC7, GINS3, BEST1, MOAP1, NUDT3,
CCR4, DLGAP5, FAM237A, STXBP2, NAALADL1, TCEAL4, ATF7, DENND1A, ATG4B, ZBTB3, DRD2, TNIP3, ZBTB17, NDUFB9, MRPL47, YAF2, LAMTOR3, CDC42BPG, GPR78, CAMK4, SCNN1D, MYO15A, TFE3, USP47, KCNJ5-AS1,
TFDP1, TXNIP, GNPDA1, CBFA2T3, SH3BP2, FAM193B, MBD4, TSPAN6, ZNF544, BCL6, APRT, TRPC4, LYRM1, KIF11, SNRPD1, SCML1, CFAP97D1, IGLV1-47, EXTL3, PIK3R2, AMPD3, SMC1B, KLHDC9, MED28, RPS9,
CCDC175, LVRN, OSBPL6, PSMB5, NTMT1, POU2F3, TGIF2-RAB5IF, NEMP1, BOK, LIG4, NCAPH, GATD1, MSANTD4, ARID4A, AMACR, UQCRB, FUNDC1, FAM50B, FBXO43, ALAD, SLC6A8, NCAPG2, ACKR4, CTDSPL2, GXYLT2,
HNRNPF, HDAC6, RUFY3, TTC39B, SULT6B1, TFCP2L1, PEX12, ASH2L, PDE4A, GLDC, FOXK2, S100A4, TSPAN14, ZNF84, FAM219B, NME9, CEP43, PCIF1, TMEM216, LIMS2, CTXND2, ABRAXAS2, STARD3, NCBP2, TADA1,
CCP110, ALPL, VIL1, ADAMTS15, MED20, BANP, COL8A1, TMSB4Y, IFFO1, GNA12, SMPD3, ZNF184, P2RY14, SEC31B, MIDN, NGFR, C17orf113, TTC39C, NKAPD1, TKFC, KPNA6, ZBED11, WNT9A, ALG1, CACNG4,
IFT88, RIDA, BARD1, HDAC9, DNASE2B, TTC7A, CHD3, RMI2, BLOC1S5-TXNDC5, CNTNAP2, HSD11B1L, TOR1AIP1, RBM15B, HK1, MEGF6, GCLC, RAB3GAP1, ANP32A, KRTAP12-1, SLC35F3, TRPM1, HELB, VAMP2, CCN1, ITGA7,
FOXM1, SMIM24, TRERF1, NALF1, SLC4A7, EEF1A1, CLTA, SUMO1, PORCN, CLDN23, INTS4, CPEB4, SSU72, CENPO, CA3, PHF3, DDX60L, PDLIM7, AIRE, CREB3L4, C1orf35, TMEM38A, ARHGAP42, KXD1, ZNF609,
DPCD, RFX7, RPL27A, DHX35, FOXF2, SLC2A4RG, FIMP1, PALS2, SERBP1, TM7SF3, NFKBIL1, TLN2, RANBP17, DZIP3, CNN1, FAM13A, STK35, COQ4, KCTD5, ZNF552, MAP3K5, SPMAP2L, HEXIM2, KIF2A, CREB3L3,
VAMP4, MAFG, CHM, BATF, SLC23A2, MAPKAPK3, PRKN, CCDC15, SETD2, FAM78B, DYSF, CYC1, LRRC3C, APOM, RNF24, PLEKHB2, SPTSSA, GSE1, KCTD7, C2orf92, ZNF843, ASNSD1, P3H1, DNLZ, CCDC13,
TTYH2, SUPT16H, BMP8B, STRIP2, PATL1, SEC13, NT5E, SPDEF, YIPF6, ZBTB41, NSD2, YLPM1, ZNF709, PCGF5, ITGBL1, SARAF, ZSCAN21, SEC24A, CHPT1, CRAMP1, RBBP9, TMEM41A, HMGXB3, GUCY1A2, RALGAPA2,
CPEB2, ATP6AP1L, ZNF878, CSAG1, DDOST, BUB1B, EPHX1, SNX24, CDH22, TRIM7, PROC, P2RY6, LAMTOR2, KDM5D, MORF4L2, RAB27A, SEPTIN2, CARNMT1, YIPF1, PSMD2, FKBP10, STC2, PUS7L, TMEM44, HOXB3,
ZW10, MISFA, AIFM3, IGKV6D-41, ROBO2, HR, PEX14, AFF4, SEMA4C, MRPL55, GLUD1, PDGFB, RBAK, ZSWIM8, MMP15, CHML, ZCCHC17, DIPK1A, ANXA11, CUEDC1, MRPS9, APLNR, PRDM8, SMARCA5, NAP1L3,
CCR10, COL14A1, DRG1, NUDT17, DOCK2, SETDB2, MAP3K13, COQ9, KLHL42, CCDC18, LDLR, SART3, RPL15, PALMD, FGF8, ERVFRD-1, GJB6, ATMIN, PSME3, RCC1, COA6, GMPS, PCSK5, BAG6, EBPL,
HM13, AMD1, TSPAN16, LYSMD3, PRLHR, ACOX1, WHR1, GTPBP6, EPHX2, PRKCG, WDR86, MROH7, ADGRB3, ABCB9, CARINH, ZSWIM4, SNAPIN, OSM, CHST15, LIN54, CALR3, ADAMTS1, TET2, PSMC5, MYC,
FER, FAM227B, KLHL22, SPX, WDR97, SERPINF1, STX3, PCBP4, BDKRB1, PPAN, C1QTNF1, MAST3, RAVER1, ZNF622, PSMD1, XRN2, WNT16, OCEL1, CPEB3, RAB5IF, TRAF3, CDK19, SYNJ2BP-COX16, CHST2, HOOK1,
TMUB1, MCU, RNF111, COX14, ANKS3, TRIM27, KIAA1328, NPLOC4, APOBEC3C, FAM174C, PPARA, NUP160, TEN1, CCR1, STIMATE, EIF3G, POM121L2, LRP3, TRAJ36, BMPR1B, NUDT4B, NR1H2, CDC42BPA, GDF11, ZNF165,
ASDURF, HIC1, TMEM217, EMC4, ZNF394, LEFTY2, SAR1A, ZMAT1, ANTXR2, HDAC8, SFRP5, HRCT1, XPO6, ETFA, NEIL2, WNT1, VRTN, ACAP1, CCDC61, ZNF598, CYP26B1, MYL12B, F10, MRPS25, SAMM50,
NDUFA8, F2, CEACAM21, C20orf96, ZNF580, SFTPA2, RHOA, RMC1, PFN2, PCGF3, CCDC12, SIDT2, SLC35F6, ATP1A1, SFXN3, IL6, PHLDB2, DDX59, DSG3, PTK2, CGN, ZZEF1, HOATZ, PTPRM, TMEM242,
INO80B, IMP3, ZNF623, CFAP69, PIEZO1, SNAPC2, LRP6, PRR34, MRPL2, CYP4F12, SIRT7, DRAP1, ARHGAP11A, FRMD8, EME2, ZNF69, WDFY2, ZNF783, UCK1, MEIOB, INPP5F, TUB, CBLL1, CIAO2B, ARAP1,
YIPF3, PJVK, DYNLT3, SPAAR, ZNF277, NHLRC1, CAPRIN1, MCPH1, BATF3, ZBTB1, ABHD17A, ERFL, S100A16, TEX22, LRPPRC, RNPS1, MT-ND5, FAM227A, LRMDA, TRIM59, TAF1C, ZNF620, IGLV1-36, TMEM267, CLK4,
ATL3, VSIG10L, GPR62, CCDC120, DMGDH, TZMP1, TSR2, GPCPD1, RPL5, SEC61A2, CDCA7, TSACC, UBXN10, MCRIP2, RNASEH2B, RAC1, NBEAL2, AP3B2, NDUFS8, ZNRF2, FHOD1, PIERCE1, RNF11, ZNF706, AZGP1,
PARP16, SARM1, XPR1, CDC27, ZFP90, LRCH1, GRM4, COX20, HOXD8, MYH11, DHX33, ZNF304, WDR20, ZNF239, MRGPRX4, S100A1, F3, RBCK1, RGS2, RRAS, ATP2B1, TNNI3K, ARL6IP6, PAXX, HMOX2,
SLC35F5, COPA, PPM1H, NAA40, IRGQ, RPS8, TOR1A, PKIG, COL6A1, HMGN1, SCRIB, LMBRD1, NCEH1, DAXX, MISP3, RNF213, ANGEL2, CAMSAP3, SRF, PITRM1, STRADA, SMIM7, NR4A1, SLC39A5, CLPTM1,
ACHE, TP53I13, FOXA3, DESI2, GDF2, ZBTB7A, FAM168B, CES2, QPRT, RTEL1-TNFRSF6B, ATP13A3, EDF1, LMNTD1, PTGER3, ZBTB39, ATP5IF1, FAM131C, FAM117B, LRRC20, PTER, MT-ND6, C19orf44, DENND2C, SLC35F1, ATP6V1H,
NT5C3A, GPR157, PAK2, ACBD3, NCOR1, RTN4RL1, ZNF576, IFI44L, IGLV3-16, MASTL, NICN1, NRIP2, MPV17L2, NOB1, ALLC, CHD1, CHRD, CCSER2, PCYT2, UBE3A, POMK, RREB1, TARBP2, LPAR2, IL4R,
ZNF446, RBM27, SYT10, STN1, TSC22D2, RNMT, RPS27A, IL32, SEPTIN5, KLF11, SNTB1, UBA1, ELFN2, RASAL2, ERAP1, VEGFA, GNB3, REEP2, SWT1, CXorf38, B3GNT2, VPS51, ZCWPW1, SLX9, KLHL29,
CENPK, MADD, RAB18, PLRG1, CPOX, PDGFA, IFNGR2, PODNL1, NEMP2, VPS26A, RELCH, CCDC40, ARRDC2, UTP23, NEK11, ATL2, GRIA4, MT-CO3, GZMA, HEATR6, PDXDC1, PICALM, ALDH3A2, CYB5R4, PAGR1,
MAP9, TTR, DRC2, ARK2N, COMMD4, DPP4, PDSS1, CLP1, CPSF6, S100A9, AEBP2, CTAGE1, CCDC30, NAA15, GRIK1, FAM89B, PML, FZR1, CRYAB, CALHM1, GRB2, STMN1, XPNPEP3, NMRAL1, INTS3,
OAZ2, FTH1, GBE1, MSANTD2, LRP12, TRAPPC4, PEAK1, HPN, IBTK, MAU2, ORAI1, PURA, CCZ1, COX10, NME7, EMP3, OTUD3, PLPBP, GPR153, NOX5, KIF5C, ZNF543, EVC2, ZSCAN18, STRIP1,
VANGL2, CBX5, CADM2, CPLX3, SPAG16, NDUFB5, CERS5, TMX4, FDPS, FTSJ3, SETBP1, ZDHHC8, USP38, IL17D, ZNF718, LDOC1, CDKN2D, TMEM121B, GAS2L3, GSN, SAYSD1, IKBKB, THEMIS2, PBLD, CCDC125,
SGMS1, HJURP, RNF220, MICU2, POGK, RASGEF1A, CDT1, CRIP2, GLP2R, GSTA4, PSMB1, METTL3, ASPDH, SMAD4, VPS33A, CHN1, TRIOBP, ZNF391, UQCC3, AP1M2, TRIB1, DIS3, NBEAL1, RDH13, THAP4,
PROCR, SAMHD1, KCNN4, SMOX, PDCD1LG2, SLC2A14, LYG2, STRADB, PSMB8, HTR6, NDUFAF3, POLR3C, TCTA, FAM78A, TUT4, SLC8B1, TSPYL5, NQO2, ZNF275, CFAP418, ASAP1, ZNF28, CFAP20, ARHGEF17, EIPR1,
HPCAL1, ZNF106, CXCL12, LCOR, SYCN, CCDC85B, USO1, WWP2, B3GLCT, BPTF, DYRK1A, PCF11, CCDC42, PP2D1, VASH1, PTPRS, HDGF, PLEKHO1, SGIP1, ZNF480, SPCS2, MT-ATP6, GORASP1, CCDC28A-AS1, SH3BP5,
THRA, ADIPOR2, UTS2B, C18orf21, ZNF222, CTPS1, METTL14, PTRHD1, RPL22L1, MOSPD1, FGF6, SCEL, RPL10A, SRM, HABP4, ZFP69, CNIH3, SNX27, ECT2, RDH10, NUCB2, CACNB2, MOSPD2, ALG13, FTO,
NUDT9, TBX18, TBL3, HNRNPC, GSC2, FAM47E, ENDOU, MBD3L1, GDPD4, PARPBP, CHAD, TLK2, ANKRD7, MTCP1, THY1, ELF3, USF2, CXCL1, LMBR1, SCNN1A, FEZ1, MAP3K11, ZC3H18, MIS18A, PRPSAP2,
B3GNT9, RNF146, MRAP2, FIBCD1, MYORG, MANBA, ZNF611, DDHD2, RFXAP, DHCR24, PRKD2, ICAM3, ZFP28, CACNA2D4, GDE1, CLEC16A, DUSP5, TTI1, IGSF9B, MRPL46, NUAK1, PLEKHB1, TK1, MT-CO1, CYP11A1,
LMO7, FBXW4, CLGN, PNCK, LDAF1, BEND3, ADGRG7, PC, PCDH15, ZNF772, GAPVD1, PARN, GSX1, RPL36AL, AACS, POLR2E, CCDC7, KLHL6, AGT, GCAT, CASKIN2, BCO2, PLEKHH3, NT5C2, ARAP3,
ELAVL1, KCNT1, FIBP, SRSF5, CRB3, ARHGAP22, ZSWIM7, BDP1, ONECUT2, KCNJ4, PPP1R3F, PBX3, LOC100505841, TTL, MAPK4, MCF2L2, FUT5, DVL2, BMERB1, PIGX, NCBP2L, UFSP1, SACK1A, SETD1B, SFPQ,
PRPF38B, ECH1, PCLO, WDR27, GORASP2, NIPAL3, FBXO34, SRSF4, SDC4, DYNC1LI1, MTUS2, OVGP1, OSTC, CHMP5, FBXL9P, S100Z, HSPA1L, VAPA, NES, TRAM1, GPC1, ALDH4A1, HBZ, PSMD4, CYTL1,
NFKB1, OAZ1, ZFPM2, ALDH18A1, KIF3A, ARMC5, SIX1, BCAS2, TATDN1, MRPL15, TMC4, POLRMT, FAAH2, ARRDC1, USP36, UTP11, C8orf82, IER3IP1, AOC2, RPLP2, ALG11, ACADS, TSPAN31, TCTN1, HASPIN,
TMEM272, HMBOX1, PITX1, NEMF, PKD1L2, KDM3B, NDFIP1, SANBR, AMPD2, PRR15, PLEKHG4, MED9, HAPSTR1, SERPINE1, MACC1, RBM4, FGD1, GLIPR1L1, LCP2, TBC1D32, SRARP, MRPS11, SLC27A5, DNAJC1, SCN1B,
PANK2, CDS1, UBAP2, SORBS1, IFI27L1, SPRYD3, TRIM25, WDR55, SLC25A36, PEAR1, PNPLA5, RCHY1, VWA5A, EXOSC9, SYNGR1, CNPPD1, ZSCAN22, CCND3, LTV1, DCAF7, CENPB, TMEM74, C1GALT1C1, SMO, JMY,
ACAD11, PPP1R12B, FBXO7, AKIRIN1, ENO1, C11orf65, ZNF292, SNPH, ZNF556, THNSL1, MROH1, KIF26B, C11orf21, ANGPTL4, CMBL, AQP9, PDE6G, EXOC7, FASTKD4, PSMG4, ARFGAP2, ZMYM4, KLF10, SLC11A2, NDUFS6,
MAG, CITED2, CD93, EHMT2, PLB1, CDC34, RPAP2, SLC25A18, KCNN1, PCDHGB1, MSX1, EIF4H, GALT, C21orf91, BCL2L12, IFITM3, EXOC2, ABTB2, ADAP2, GAL, BICRA, TOP1MT, HTR1A, LMO4, PRIM2,
ADAMTS7, FBXO16, ABCA1, PHF21A, COX8A, ADK, TRIM54, DCLRE1B, PSMD7, THAP2, UBALD1, MARCHF3, GFPT2, BTD, PVR, RRM1, MRPL20, MINK1, TAMM41, REG4, DHRS13, ZNF326, ZSCAN16, SCYL2, ORC4,
TTPAL, GHRL, CILP, CFAP54, HIVEP1, DDX19B, PHKA1, LTBP2, KIF12, MAST4, C19orf33, INTS5, ALX4, HELLS, CD300LG, RALGAPA1, MAGOH, CBX8, USP2, CRISP3, TBCD, PPP1R3G, LCA5L, VGLL1, DSCR8,
RAD51AP2, ARSI, SLC7A11, TRIQK, PNPLA7, DNAH5, YARS2, CDKN2A, PHIP, PRR13, WDR26, LSMEM1, MPHOSPH10, CEP162, LDLRAD3, THBS4, RDM1, GMCL1, ZRSR2, EPB41L1, MYO5A, CEBPZ, ZNF358, SHOX2, PREB,
LMTK3, FLYWCH1, SEPTIN6, UBE2R2, ABCB8, NUDT5, RGS19, BANK1, KLC1, RUSC2, ZAR1L, TEX264, ZNF761, SRP9, ZBTB4, NR1D1, EIF2A, CEL, TNFRSF18, B9D2, HROB, SLC35A5, SORD, UCHL5, DCAF6,
LCN8, PPP2R2A, TECPR1, ACAT1, STAG3, GPBAR1, TSPAN1, UBL5, SPIN1, AURKB, HSD17B11, FURIN, MRPL4, BRD2, SEC61B, PRMT9, ZDHHC18, GUCA1A, CACNG7, PPP2CB, EEA1, UBR3, TRIM24, LXN, YPEL2,
SIK3, TIMM21, PPWD1, ELOVL5, UGCG, METTL21A, RHEX, PCID2, UBE2F-SCLY, HGH1, PPAT, PACSIN1, KREMEN1, CAMP, GOT1, CARM1, HRAS, MIR1915HG, TBCA, DAPK1, ACADSB, CETN3, SOCS7, CRACDL, AP5M1,
USP28, NTRK2, RABGEF1, CDKN1A, FAM76B, SNRPB, UQCRC2, ATG16L1, MED12, PPIG, ZNF200, PMM2, LMF2, PPP6R2, SIRT5, NEDD4, SENP3, MRPL49, PRRC2C, AK7, ARMH2, WIPI1, EFR3A, PITPNM2, FBXW8,
PDIK1L, CPLX2, ACTR3, FHIP1A, FGD6, LCTL, RNF207, VLDLR, INTS6, PSAP, FOXD1, TARDBP, CFAP77, FABP4, SLC39A11, SLC35B1, FGGY, MBD5, PRF1, ANKRD10, TMEM258, GSDME, HENMT1, QSOX1, C1orf210,
TTC21A, DPH5, PPP1R3C, PLPP5, LMO2, RDH5, TBC1D24, ADAM17, MEX3A, POT1, JPH1, NOP14, AP1M1, CSNK1G1, IRAG1, SPTLC1, MRPS33, HPS3, SLC17A6, SLC66A1LP, SEPTIN7, ODC1, DMAP1, DDX19A, DDA1,
HSF2, DNAH6, TOX, FAM13C, LRP10, SERINC5, IL9R, ABHD17B, PPP1R14A, PTGES, STK25, CCNL2, GPRC5B, CSF3R, YARS1, TIMP3, SPATA1, ANGPTL2, AP1S3, PIN4, SRPK2, CPTP, PTGS1, LRRC17, AADAT,
SLC26A1, MLF2, MAP4K1, PRRG2, RCAN1, MAN2A2, AK6, PEBP4, NR2F1, CPSF4L, SLC39A13, FBXL15, H2AC21, CORO1A, RRP8, MTF1, MOGS, ABHD5, MAPK6, UQCR10, S1PR4, THAP3, ITGB2, PRPS2, DISC1,
CEACAM18, SPATA2, PIGC, IGFL3, MAP3K4, SLC12A5, RCE1, LRSAM1, M6PR, BLOC1S1, LRRC15, ZNF821, SESN1, HSPA6, CENPV, TFAP2A, NOAZFP, COMMD7, GTF3C3, ABI3BP, MESP2, UVRAG, NR6A1, TRAF5, ESX1,
APH1B, PGM2, AHDC1, NMT2, TULP3, TASOR, SMIM13, RNF14, ZNF468, MTCL1, ANKRD46, SRSF2, GPALPP1, DCP2, NEK9, ZKSCAN5, MAPK8IP2, PRKCZ, GASK1B, ASB1, PSMA4, SLC26A4, TNNC1, LRFN1, TMEM106C,
FHL1, TOM1L2, NADK, SNRPG, DELE1, ETNPPL, EGLN2, IL4I1, ZNF384, TMEM177, RAB3A, DNAAF8, HERC5, NFRKB, POLR2F, GOLPH3, CCDC77, SLC9A4, PDE10A, DMTF1, ATAD1, OR2AG2, DRAXIN, TRIM2, PNPLA2,
HOXC5, PLAAT2, NIPBL, MAP6D1, CXCL3, TOB1, SMIM10, FAM25G, COA3, SLC26A2, IMMP2L, PRCC, PPP2R5A, SYTL1, RPS25, NT5DC4, NTSR2, TIGAR, ZPLD1, SSTR5, MORF4L1, LYSET, CLCA4, ARHGAP29, LRRC49,
TAS2R1, STEAP4, SKI, PHF12, PBX4, MAN2B2, BCL2L13, RHBDL2, COQ8A, KLRG1, NOP56, POU6F1, WASHC2A, BACE1, DSC1, CBLB, STOX2, TRMT2A, TNS4, ATAD3A, B3GAT3, UBC, TMEM127, ICE2, LYPD3,
MSH3, NPTX1, ZNF107, KMT5C, NHERF2, CDC40, TTC28, ATG4A, BPGM, MLLT11, SYK, MYMX, SLC12A1, TMCO6, ANO10, ZXDC, SLC33A2, PCYT1A, RPL18, JSRP1, PGRMC1, SKOR1, COLGALT1, AHSA2P, FNBP1,
PCDHA8, BTAF1, IL18, KRTAP7-1, KCNJ11, HSPA9, JOSD1, RETREG2, TMEM204, RABAC1, PPIL2, ADAT1, POLR1B, ZNF586, TTF1, GPR148, ALDH3B2, RALB, NME4, CUTC, NMUR2, ACKR2, NKPD1, PEX19, CELSR1,
NECAB3, CDPF1, MIEF2, RETREG1, DMXL2, PPFIBP1, LUZP6, ZNF148, STK16, OSER1, RSBN1L, GCH1, ETFRF1, ACAD8, KLF15, NRXN2, RIGI, ADGRG3, MMP11, MOCS3, SELENOK, ST8SIA6, HIVEP3, TNFRSF10B, RSPH4A,
CCDC87, TMEM119, RAB31, ANKRD29, RDH14, TMEM139, FAM135A, CTBP2, CERCAM, TRIP6, TM9SF2, FBXW9, LASP1NB, CARHSP1, SERPINB7, KIF18A, THBS1, SLC36A1, ZNF678, COPS3, ELOVL7, CCDC121, ABL2, MATCAP2, NCAPH2,
SCAF4, MAP2K3, TSC2, ARMC9, NDUFS1, KMT2D, CHMP4C, STAP2, PTPN14, PHF20, TMEM80, ARHGAP21, KRT80, AFG2B, UTP6, NTSR1, SH3RF2, PGGHG, CD44, BIN1, EFNA5, ROR1, CCNC, ERP44, LRAT,
MINDY1, TOMM34, PAPSS1, ARHGAP20, PIK3R4, DMC1, AXIN1, SAP30L, AGL, CEP20, KLHL23, ATP5MC2, KCNH6, RAC3, SLC7A6, SUDS3, IFRD1, REXO5, TCAIM, KCTD15, PFDN5, UBR7, PDCD2L, LSM4, ADGRL1,
LCAT, DIO1, MTERF3, BFSP1, CFAP298-TCP10L, C11orf68, DOCK8, XAB2, BAZ1B, CHDH, AFAP1L2, SKP2, NR2C1, MRPL53, DNTTIP2, SUMF1, OSTM1, NKIRAS1, ZNF282, IGKV1-6, KPNA5, MYO9B, OR51B5, SLC38A1, MBL2,
PYROXD2, MSMO1, SH3TC1, AMIGO1, AATF, ATPAF1, PRR35, LRRN4, ZC2HC1C, PALB2, FSD2, PSMG2, TSEN2, DDX21, GLYATL1, CARD6, TRAF7, GPR146, SDCCAG8, IL12RB1, PSMC2, SVIL, CD207, SF3B1, GPR161,
AEBP1, POLL, RGS10, GOLM1, SCARA5, C19orf25, ECE1, RAD23B, USP49, SPTBN4, APOBEC3H, NUP50, CDH5, RAG1, ZP3, POC1A, IER2, RPA1, PPP1R12C, SWSAP1, TSHZ1, LMNB2, PRORP, UBL3, KLLN,
SERPINC1, MED21, CYP2E1, PCDHGC5, C17orf67, LYL1, BMP6, WWOX, DCLK1, ADRA1D, PSKH1, TVP23B, UBA52, RFX3, B3GALNT1, SLC16A6, EIF4E1B, TMEM79, OSGIN2, ZSCAN2, HDAC2, AGRN, SP7, TPRG1, IMPA1,
NMBR, TRPC1, SUPT5H, PLEKHA2, NFASC, AGO3, RING1, LACTB, CDK5RAP2, CA13, CD70, SEMA3F, THNSL2, WNT11, LAT, ELMOD2, SLC45A3, CYP7B1, TMEM51, PTDSS2, TIMM22, LRRC46, INKA1, CASP2, ZNF800,
PRR12, RBFOX2, EIF5A2, ABCD2, TYW2, RHCG, RECQL5, CHRNA1, C1QBP, PYGM, TEDC2, RGS12, FBXO6, TK2, TAPT1, NEFH, RPS23, FLT1, KAT6A, SMAD5, CENPE, COPZ2, ZMYM2, TRBV30, GID8,
RTP3, NUDT16, RFFL, ASIC4, DNAJB9, CHRNE, SLC25A10, CCM2L, FHIP2A, BPNT2, TRAPPC2B, EPB41L5, SCLT1, ABI2, GHDC, DCPH1, H2AC20, POLB, RAB3D, NUP210L, BOD1L1, NKAIN1, MASP2, CTXN3, ST7,
VPS39, RAPGEF2, GORAB, TSPAN4, BCAP29, ICE1, IFRD2, NCKAP1L, ALDOA, CFB, MMP24OS, NXPH3, PCNX2, A2ML1, INTS11, ARMCX6, CD37, SP1, NIBAN3, POLE, MASP1, PARP3, THOC6, NHLRC2, LMAN2,
ZNF346, AP1S2, IRX1, YIF1A, SMPDL3B, GRPEL2, CAMK2B, PLPP7, SLC14A1, AGTPBP1, SOX14, PRRT2, RPGRIP1L, TBC1D2, EMC10, SMG5, MVK, PTPA, AIFM2, BRME1, TMEM26, UQCC2, TAPBP, CRKL, ST8SIA4,
SLC39A14, DTD1, FIZ1, TMEM248, SP110, TICRR, NR2E3, HEG1, NLRX1, CBFB, SLC30A7, NANOS3, PPA1, ZNF248, NPHP3, ESRP1, BNC1, GOLGA8B, KIF5B, ANAPC16, NUP43, ERI3, RBM48, KATNA1, RPL39,
DOCK1, EFCAB11, NDUFB4, TREML2, PRP4K, OR51D1, SEC61G, SMIM10L2A, BMP1, TMEM108, ACTN3, PDRG1, FZD3, ZC3H7B, PGM3, EPHB6, CUL9, RAB11FIP2, SLC9A9, TM7SF2, BACH1, TM4SF5, NXNL2, AP1G2, TMTC2,
SPEF2, FNDC5, FLII, LSS, NR2F6, MFAP1, HAAO, ACAT2, NDC80, TMTC3, WNT3, ADSL, SCN5A, TMPO, SPNS1, ZDHHC3, ZBED8L, EBP, GPR63, KCNIP3, RSPO4, DCAF15, CARS2, SELENOH, PIAS4,
DRAM1, DDIT4, NDST2, SKA3, COL4A4, SCARB2, USP31, DSG2, GNB2, LTBP4, SNX7, CYFIP1, DENND4A, NOS1AP, TIGD6, NRDC, DAZAP1, UNC45A, ZNF697, RINT1, APPL2, WDR74, MCC, PALS1, DNAJC13,
TRPC4AP, GPHN, CAPN5, NACC1, SMIM1, ZFYVE1, ALDH8A1, IMPG1, PRSS2, RPAP3, RTEL1, H1-2, SFTPC, CABIN1, TCEA1, DSG1, LSR, FSAF1, DNM2, KRT19, PBRM1, ZNF225, DERPC, TTC13, AMBRA1,
PRR36, EFHC1, HADH, MTFMT, STOML2, TBC1D9, ARMCX5, KIRREL3, TTC9, ELP1, MZT2B, MCL1, MPPED2, DOCK7, SDR42E1, ZNF684, ENOSF1, AAGAB, IL17RB, PMF1, MXRA5, ENDOG, AMMECR1, SEC11C, SPIDR,
BBS7, GAL3ST2, BRINP2, FBXL18, HOXC9, CBX7, LDB1, VPS29, BLOC1S6, C6orf58, OIT3, KANTR, PEG10, HNMT, H2BC21, ZNF852, TRIL, DCAF11, ZNF639, ST3GAL6, ZNF251, PMAIP1, ACTB, ZC3H12A, ANKRD2,
IFT57, ATIC, ZFP82, DUS3L, LCLAT1, DOCK9, TIMM17B, PIDD1, PARP6, ISL2, SYCP1, C5orf67, ENKUR, CEP78, MIER2, PRPF3, CHRNA2, PGAP1, RASL11B, COX5B, CETN1, CSNK2B, TNK2, RAB7A, BHLHA9,
TRABD, SCNN1G, MAMDC4, ZBTB45, STK17A, RHEBL1, ASPM, CCND2, PGBD3, DLX4, AKTIP, CTDSPL, CTSO, RMND5B, DUSP3, GATA6, TRAPPC2, EVI2A, CCSER1, DOCK6, RPL39L, PROS1, ELL2, DLEU1, ITPKA,
CASP6, PRKAR2A, FANCC, PIGG, PEX1, KCTD19, KDM7A, FOXJ2, TIMM8B, LRFN4, ADGRG1, SSX3, INPP4A, ZNF546, SETD6, NOL11, NCSTN, ITGA2, PRSS50, PLSCR2, KCNH3, GDPD1, PSME2, JAK2, NEUROD4,
CBLN1, JMJD1C, FUCA1, CADM4, CD86, ANKRD53, SBDS, DFFB, YTHDC2, TBCC, H1-0, MAEA, PDPK1, TAGLN2, PIP4P2, XKRX, FAM131B, CALY, SESN2, KIFAP3, B2M, TMEM229A, CA5B, PDZD2, ATXN7L3,
HEATR1, TFIP11, ZBTB12, PDLIM4, SATB2, MNX1, PCDH17, EXPH5, YJU2, BHMT2, SLC35G2, BLTP3A, KEL, MSN, H2AJ, TMEM209, METTL9, TYK2, HAO2, CD3G, CASTOR1, CLPP, ZBTB6, IMMP1L, GAMT,
EXOC4, TEC, FAU, TXN2, POMGNT2, CCNE1, NFAT5, TSPAN17, VPS26C, ACOT11, DNASE1L3, HIBADH, PTPN1, KCNMA1, UXT, PTPRZ1, HHATL, CRLS1, FOLR3, MGME1, VSTM2L, OSCP1, ATP9A, DBR1, SLC25A1,
CCDC171, IGHMBP2, DNAJA3, NRXN1, ZXDA, RWDD3, CES3, ZFAND4, KCNQ4, DLGAP4, TRAK1, KDM4A, CABLES1, ZNF33A, KLB, SUGP2, IL33R, MED31, RCCD1, BSN, PHLPP1, GAREM2, CERT1, KSR1, MAPDA,
DGKE, SPCS3, STYXL1, SNX16, CLASP1, DECR1, CALD1, TPD52L2, CORO7, DOP1A, LOC402624, CARMIL3, SCN8A, ENTREP2, EPHB2, NR2C2, ECE2, RIMS2, GDAP1, ZNF564, CKAP2, ZNF786, PPME1, LTBP1, CTSS,
C1D, ATP6V1E1, GGACT, KBTBD8, DESI1, CDH13, GRIP1, NDRG4, NME2, GHRHR, COA1, PLSCR4, REV3L, HMGB2, ZNF268, SPSB1, UBE2E1, ZNF700, RAMAC, HIRA, SYT3, NRN1, ICA1, NPHS1, SIVA1,
TMCC2, CST6, CFD, SNTB2, TMEM201, CLDN12, PRKCE, RCSD1, TDG, FMN2, EIF3D, DIMT1, GMEB2, DENND2A, FAP, L3HYPDH, PTPN22, GFAP, SKIL, COPZ1, FCHSD2, LMBRD2, ABLIM1, SSC5D, VXN,
B4GALT4, TIFA, RPL13, GPS2, MVP, CES4A, UPP1, ZBTB46, ACO2, EEF2, SNF8, GPSM2, NME3, RPS15A, PLEKHA5, TRAC, TMSB15A, GPR15LG, LCORL, CATSPERE, STAG1, TAF1, CCDC68, GEMIN2, HTT,
WDR6, ARHGAP12, STEEP1, C12orf57, TLCD5, CIMIP5, FLACC1, STK26, TP53, CLDN8, GTF2I, IGBP1, STAT3, LGALSL, MKLN1, POLDIP2, ABCA5, ISL1, SUPT20H, MARCHF10, RPL41, ORMDL1, SLC9A8, GPR180, TSSK2,
ATP5MK, CHRDL1, EPN1, MRM2, ACAD9, BDKRB2, TMEM69, DOK2, MRPS27, CLHC1, DLST, FNBP1L, MC5R, HYCC2, PRC1, SLC25A22, CAPNS1, RUNDC1, STYK1, DNAJB14, CIB2, VTA1, ZNF41, NOL6, ZNF625-ZNF20,
MRPL36, DPH3, IDH2, POLA2, TDP2, PLEKHN1, TAC4, CKLF, ZCCHC14, KIF9, FCSK, ALDH1A3, CT55, ZSCAN5A, TRMT61A, GPR108, ZBTB49, BMP3, ZFX, AGPAT1, SMC2, RAB11A, ZNF510, TTBK1, OBSL1,
AGBL2, ECI1, FHIP2B, PTGS2, SIPA1L3, PLBD2, PTGFR, C2orf81, MUCL3, KRTCAP3, KRT7, TEX44, MMUT, ELAVL3, SFXN4, HOXC12, ZNF132, HGD, TSHZ3, RBP1, INTS15, SCOC, MAFA, ACTA2, GNS,
POLI, CYB5D1, CDK2AP2, BRD8, NBL1, PQBP1, KASH5, REEP4, MEIOSIN, TFF1, PLK2, PERP, CLTB, CTTNBP2NL, TTC31, PGM2L1, SIAH2, ERG28, FHAD1, PLCB3, RND2, TSC22D3, CXADR, GABRA2, ARID3A,
PRPF4, ENTPD8, SLC25A34, VEGFB, TMA16, ZNF397, RHAG, CLCC1, CGAS, GRB7, ADISSP, ZNF771, GTF2IRD1, MOCOS, CLDN11, CFDP1, SPTBN5, NCLN, MED8, TEX2, EIF4EBP3, GALNT6, KCTD16, HERC6, ALKBH4,
OSTF1, HDAC3, APBB2, CSE1L, AGFG2, USP42, CEACAM7, HADHB, ANK2, BRIX1, STX5, MGA, COX6A2, NUCB1, PRRC1, DHCR7, DKK2, AGMAT, FAH, SET, CENPQ, PAPOLG, FAM133A, ARMC7, PCDHAC2,
FDX1, CYP2U1, MRPL41, HOXA6, ERMP1, PPP1R9A, RMDN3, DCTN2, TBC1D8, TTC9C, IRAK2, TRDMT1, SACK1E, SLC9A6, POLR2G, DNAJC5, USP21, NSUN6, VPS13B, ZFPL1, ANGPTL8, PUM2, SEZ6, ANP32D, CD81,
CATSPER1, QDPR, CHURC1-FNTB, RPL17-C18orf32, NTAN1, SUMF2, CYP4F22, CNTD1, COL18A1, SLC35D3, VAMP8, KIF19, GNMT, SIRT4, SYT14, COMMD9, KRT16, C1orf159, TIAM2, MFSD2A, DGKB, SOX13, RRAGA, KIAA1586, FERMT3,
IL22RA1, ZKSCAN4, ATP10D, LRRC8A, LCE1B, MEF2B, QTRT1, ZNF484, BAG1, KIAA0825, RPP25L, PDIA5, MROH5, MAPRE2, ATP5MG, KRTAP4-6, SLC2A9, SPACA5, ZNF575, ARHGAP18, KNSTRN, SHPK, GOLGA8A, CACNA1G, ST20,
TMEM11, DNTTIP1, ARID2, CHCHD7, RCL1, KIF5A, HNRNPK, LUC7L2, BSND, PLD6, ARVCF, RBMXL1, RPE, ZNF280A, DMKN, MED30, HFM1, TMPRSS12, PIGR, NFX1, CHMP2A, CPNE4, WAS, ZDHHC23, ZNF25,
SAMD3, ZNF680, SNX13, XRCC6, AEN, TMEM256-PLSCR3, PDE7B, PLVAP, LRRC7, CHAMP1, THSD8, GSTM2, DMXL1, ANKAR, PHB1, SLC35B4, CRYM, HCST, OGDHL, PTK7, PHAX, IGSF3, NUDT14, LRRC25, TRNP1,
RGS9, TEX261, JUP, SPAST, GLYCTK, NDUFAF8, SYNPO2, ACOT12, ABCA9, TCOF1, RTCA, ESPL1, GPHRB, IL1R1, FAM199X, ZNF182, PIBF1, GOLGA3, CFAP107, CDHR4, ARMC2, MRE11, DCAF13, TRIM35, ZNF619,
ADIRF, NXT1, EPB41L2, BRCA2, SIRT3, PGAP6, SMPD1, PXK, DOCK8-AS1, RPGRIP1, PHACTR1, GLRX3, ZNF263, ISG15, ZNF699, GK, MPST, IRX5, ZSCAN29, LINC02914, PAAT, NENF, CD63, FKBP11, KMT5B,
ZBTB2, KCTD11, CDK5R1, SCML4, GTF2F2, LEPROTL1, FUOM, FAM8A1, SRSF11, SLC25A38, ELF2, EXOC3L1, ZNF792, PLIN4, PRDM10, VDAC2, OBSCN-AS1, TCFL5, KAT5, CSTF1, CBX2, WDR76, TCP11, MTF2, GANC,
AASDH, SPOCD1, ZNF32, LIPT2, SNRPF, CEP290, GAS7, GNL2, TGIF1, FAM117A, DMTN, ADCY1, KLHDC3, ZNF569, GREB1L, BDNF, NCOA4, KAT7, R3HCC1L, MSLNL, NOP10, GJC1, SLC38A3, DNAAF19, NDUFA1,
NPFFR1, KDM5A, HOPX, CDK11A, BSG, FAM161A, ACSS2, MTMR11, ZNF613, CLBA1, GPR85, CCNJ, WT1, C9orf85, SULT1A1, SREK1IP1, DDX42, ZDHHC11, ELOVL1, WNT4, KIDINS220, MAP7D1, GRIK5, TONSL, DPF1,
PPEF1, RRH, SPSB2, PODXL2, RPL23, MAP3K8, EIF6, PLK5, CREB3L1, PFKFB4, HSD17B14, LSM10, PHF14, TAF9B, CPM, EFS, DRC10, HEY2, OR8D1, HCAR2, SLC7A2, LARS2, CCDC14, CLIC2, RAET1E,
MUS81, KLHDC2, SLF2, RBM18, AKAP9, NDUFV1, TBX20, POLR1G, LFNG, CD69, KANK2, CAP2, ORAI3, TSKU, CIART, ADORA1, IPO8, ZNF205, ZNF416, ROBO4, LEO1, SZRD1, PPA2, AXIN2, RNF123,
ZSWIM2, CFAP300, CLMN, FBXL7, LYZ, MS4A6A, DNAJC25, LONRF1, MICB, TRAPPC9, CNR1, MALSU1, TIAL1, DNAJB4, AKAP8, SOX7, CCN2, CDCA7L, LILRA2, WNT10B, FAM86C1P, NHLH1, WDPCP, NCR1, GAB1,
GAS2L1, SLC25A40, PLEC, HEYL, ACER2, ATP2C2, ALG5, BEND7, MARCHF7, FBXL5, CCN3, MTA2, DLG2, TAF4B, PHACTR3, SHROOM1, ZDHHC4, GET1, USH1G, HIKESHI, ZNF324B, ZNF512, MAT1A, LST1, CBX3,
CNTRL, RNF135, C4orf50, BDH2, SLC25A51, GPT, ULBP1, DNAAF1, METTL4, PTBP3, WDR13, FCRL5, SUN3, TMCO1, PSMB4, YBX2, PRXL2C, PPP1R21, RGS16, DPP9, PRPF18, SLIT3, SLC27A4, NDE1, KCNMB2,
CRCP, TMEM273, SAFB2, CACTIN, QKI, TRIM16, MDS2, SH3D19, PTCH2, MED22, CENPT, TMEM121, NFATC4, CYB5A, AVPI1, PSEN1, LAP3, ACER1, NICOL1, CHKB-CPT1B, FCRLB, TRAJ22, ADAM15, SCAF1, PSMC6,
SPRR2D, CSRNP3, KCNG3, PIGT, B4GALT2, SLC25A13, PIR, GOLT1B, STK38L, EDEM3, TRMT9B, MAP7, WWC3, SLC39A1, KRABD2, PFN1, TRMT10C, ARID1A, IGLV3-12, NIPSNAP3A, EPSTI1, RASL11A, NCBP2AS2, ZNF568, CUX2,
SOX17, MTRR, NTF4, IL2RB, ARL6IP5, GSR, SRRM5, RIN3, C7orf57, S100A2, TGFA, HRH3, DZIP1, CDC42EP1, MAP4K2, ARIH1, ZNF322, DUSP18, HBP1, EID1, SIRT1, NHLRC3, TAF11, CDA, TTLL3,
ENDOV, PKN2, SLC38A11, CIAO3, NSRP1, TSPO, PKP2, FKBP9, XRCC3, MPRIP, NCOR2, HPGD, ATG14, HNRNPA3, CHP1, ZNF321P, SNX12, DCUN1D2, PLA2G6, CUL2, FABP3, GGT6, C3, NDUFB3, C12orf76,
PTK6, IGSF9, PRR5, NEBL, ADCY9, RAD23A, MED13L, DGKG, IGSF8, CSGALNACT2, CLEC2B, IKZF1, SUCLA2, GFM2, ARHGEF39, SOCS3, SH2D4A, PPP1CB, CAMSAP1, METTL22, CRLF1, ZMIZ1, BFSP2, SIPA1L1, PCBP2,
QNG1, MFGE8, GPX4, ERICH6, PTGR1, KLK8, UBE2S, PPM1A, ABLIM3, ZSWIM9, UTP14A, TAX1BP3, TIMM29, SPTBN2, CNN2, NGF, OXTR, NECAP1, LRRC8B, C1QTNF8, EGR4, MED16, SBK3, SLC34A1, FAM229B,
MRGBP, LIX1L, MYCBP2, CSMD3, NKD2, GALNT10, STARD7, RBM10, HSPB7, MTLN, SNRNP200, CYCS, MOSPD3, MAP3K2, PARP1, TRAPPC8, BCAS3, COL6A3, ZNF516, MUC1, PPFIA3, ILDR2, SHF, INSR, PLIN3,
WRNIP1, MAP4K3, TNFAIP8, ZNF574, IRAK1BP1, STX16-NPEPL1, DKKL1, HOXB2, TMEM9, RNF212B, MRPS18C, MRPL21, SERPINI1, IDH3G, CLEC11A, VPS54, DYRK4, CEP97, C15orf61, BRCC3, RAB27B, CBR4, BCOR, DYNC1H1, MCEE,
RABGGTA, THTPA, FRMD3, BSX, ARFIP1, ZNF496, HSD17B7, NR4A2, CDC42EP4, MOB3B, NDUFAF4, GNAS, PIERCE2, KDM4D, OCIAD1, EXOSC2, RSF1, PSME4, NUSAP1, DRG2, HAGH, FGFR2, FRRS1, KCTD1, CIMAP1C,
BCL2L14, CACNB3, ZNF280D, TP53I3, CARD10, AURKAIP1, TICAM2, WDCP, RIPK2, CENPBD1P, LOXL2, GNPTAB, MMP16, AKAP19, TRAJ23, ZC3H7A, SDHAF3, CDC26, HNRNPA2B1, GNAZ, ICOS, RORB, MARS2, FSTL5, IQGAP1,
CCDC17, SHOC2, PTAFR, TRMT13, TNFRSF1A, UBASH3A, NR1H3, SYTL5, RAB11FIP5, ZNF487, REDIC1, RPL29, DDX55, HSPA12A, MCM3, CPS1, SLC25A24, TBC1D28, ZNF276, RAD21L1, SAXO4, ESPNL, MTR, ILKAP, HSPA2,
ITGB5, NCAPG, TRABD2B, TMEM178B, H2AC18, SMAD1, NCAPD2, HTD2, MRTFB, ZNF823, NAA38, ASPHD1, SLC2A8, VKORC1, VPS28, CNDP2, ATP6V0E2, ZNG1E, SYT12, FXN, ALG10B, GPS1, WDR45B, ZNF354C, PPP1R14B,
ZNFX1, IGF1R, RANGRF, ATF1, LRRIQ3, SLC24A1, NDST3, EHF, EFCAB10, TRIM32, SMYD4, LYPLAL1, USP32, PHLDA1, EPHB1, SWAP70, AGO1, MAGOHB, PAPOLA, VPS41, RYK, CCDC126, CERS4, ESPN, SERINC3,
PAM, ARHGAP32, NPHP4, OR9A4, AGK, ZNF630, NFATC1, CCNB1IP1, BCKDHA, CBR3, ATG16L2, AAR2, EMC7, SMIM39, FOXO4, RUNDC3B, NKX6-3, FOXS1, PRPF8, TMEM39B, YES1, SMARCA4, SLC29A3, CEP131, MFSD12,
MAPK11, DEPP1, CNP, TSPYL4, LRP8, KRTAP10-6, MRPL16, ZNF43, SPNS2, SLC38A5, ZER1, RAB5A, NBPF3, BCS1L, RFLNA, ACSL4, PLA2G2C, FHOD3, PFDN2, ZIK1, PCDH7, CORO6, SHMT1, PLAAT5, TRMT61B,
TEKT1, TMEM82, ANKRA2, HNRNPD, ZNF500, ARHGAP24, ERP27, ZNF37A, COMMD3-BMI1, C2orf68, MT-ND1, PRRX1, SLC7A4, GOSR2, ZNF788P, AKR1D1, ZFP30, PIH1D2, CASP14, FBXO2, C11orf98, ZNF302, GRAMD1B, ZNF606, CHMP1B,
FAM131A, PRR4, MRPL45, SOCS1, SQLE, EFHB, KCTD14, ACADL, PPP2R5C, GNG8, CWF19L2, FAM76A, EIF3B, ZNF488, SEMA7A, TIAM1, ADGRD1, SCYL1, ZDHHC6, GRHL3, MATN1, KLHL24, IL6ST, TRAJ4, RIBC2,
PACC1, CHERP, SIAH3, DNAI1, PTP4A2, HILPDA, WNT9B, MTARC2, FKBP8, POGLUT2, TBC1D31, RPS15, COL15A1, CFAP52, AGER, EIF1AX, IFT22, AP2A1, ITGA10, GPER1, NFU1, BICD1, NRSN1, RASSF10, MCM6,
USP44, LIMCH1, PRSS22, DMAC2L, ZFP37, STARD10, LARS1, RNF19B, SEC22C, KCNS3, TIMMDC1, SPRYD4, PLAU, SLC33A1, GRM2, KIAA1217, CD300H, NAALADL2, RNASEK, ZNF649, TRIM67, TSSC4, MYSM1, PROKR1, DYNC1I2,
EFCAB6, MRPS26, ELOC, UBA3, INAVA, MRPL52, RABEPK, ZNF638, PABPC4, TNRC6B, KCNRG, GPR158, SIL1, DAPP1, MDM4, ING4, PKNOX1, XKR9, SLC4A2, IPMK, RCC1L, RXFP3, C1GALT1C1L, TPM3, CAPZB,
SLC28A3, RHOT2, CSNK1A1, ARHGEF12, ACVR2B, BLVRA, CD274, DBH, SPACA4, LRRC59, CELF1, LZIC
